Transcription factor: VENTX (VENT homeobox)
Species: Homo sapiens
Database: ChEA3 tissue library, other lower GI
Content: genes co-expressed with the factor in samples of this tissue

Co-expressed genes (300):
PUDPP2, RBMX2P2, CYCSP45, AC002984.2, RPS3AP30, RPRML, SAA3P, MAJIN, RP11-552E4.3, GNB5, SPTLC1P5, RPL12P16, GOLGA6D, AANAT, GRK1, EEF1DP1, XXBAC-BPG32J3.22, SPDYE7P, RP11-159H3.1, RP11-15G8.1, RP11-421N8.1, CTD-2021A8.2, NBPF13P, RP11-67P15.1, RP11-173G21.1,
ASCL5, MRPS18AP1, RP11-700P18.2, TEX14, RP11-345J4.3, AARD, RP11-347C12.3, MTCYBP16, AMER3, SCGB3A1, RP5-877J2.1, B3GALT1, EMC3-AS1, BMS1P9, POU4F2, XXBAC-BPG111L9.8, SLC38A12, RPL31P11, ALG1L13P, RP11-452D2.2, AC009487.6, C19orf81, RP11-62H7.2, PBOV1, SEMA6B,
CTD-2384B9.1, FANCD2OS, ZYG11A, DDX12P, ACADL, GGTLC2, GOLGA6A, LILRA4, MTHFD2P1, CR1L, TMPRSS11BNL, ZNF716, IGDCC3, NR1I3, GAPDHP72, ICAM2, TGM3, CCL22, CDKAL1, MTND2P16, MIP, CCNP, RPL7AP60, FCN3, BMP2KL,
NBEAP1, CSF2RA, B3GNT6, IQCN, UNC93B6, SCN11A, RP3-449O17.1, AP000687.1, RP11-114H24.4, KCNE1, RP11-599B13.9, FAM27E3, BMS1P11, AQP5, RP5-994D16.11, RP11-347H15.5, FUT8, LPO, CTD-2651B20.5, CATSPER2P1, PABIR3, CTD-2545M3.6, RP11-365F18.3, POU2F3, NAT16,
CEACAM8, DLX3, SDR42E2, DUXAP7, KIF6, RP11-122G18.7, BCRP7, POPDC1, DISP2, EPO, BICDL1, QPCTL, SEC14L4, CHMP1B2P, FAM110D, MMP13, C8orf44, RP11-113D6.10, TERT, ZNF273, ACTRT3, LRRC37A7P, VN1R2, ADRB2, PMAIP1,
PDCL, TNFRSF8, BCDIN3D, GRM6, H2BC15, CTC1, TLR7, RP11-709A23.2, FCAR, FTLP14, RPL7AP31, CCDC188, MTCO3P12, DDX10P1, RP11-490K7.4, MROH8, ADAMTS6, RP11-613M10.9, AC112497.1, ABCC10, TVP23C, ARIH2OS, MCPH1, AC243687.1, NPIPB5,
TRIM7, CTSLP2, FBXO48, SDAD1P1, RP11-33B1.1, HOXC11, SYNPO2L, STX17, NPFFR1, HMGB1P39, F8A2, ING1, AC073551.1, MEFV, TMEM216, INO80B-WBP1, SLC25A30, AS3MT, PCDHA9, PRMT9, RP11-360D2.2, RP11-188C12.2, SMG1P7, SH2D5, LIN52,
C8orf34, RASGRP3, FBXL8, ZNF277, RP11-872D17.8, ECD, ZNF66, LAIR1, CATSPERH, BORCS5, CAPN12, SHOX, GATAD1, RP11-113C12.4, PTPN2, ZNF80, PMS2P2, AMPH, RPL35P4, RASGRP4, RP11-81A22.5, RGS17P1, MAG, TNIP3, ZNF584,
NIFKP4, C5AR1, AP000568.2, KLHL32, PRR19, C2orf15, GPR158, EIF1AY, ANGPT4, FAM186A, CHAF1B, H2AC19, ACTR6, AZU1, GTF2IRD1P1, KB-1683C8.1, PLA2G4D, DRAXIN, CDC20B, RP11-624J6.2, ADORA2A, DTX2P1, MFSD2A, SPATA2, SIRT7,
MTHFD2L, AIRIM, RP11-144L1.8, CPAMD8, OLA1P3, NLRP11, RP11-1134I14.2, ZNF490, PAAF1, SYT12, PRRG2, AC006042.8, GINS4, LRG1, RP11-443P15.2, C5AR2, XRN1, RABEP2, WRAP53, PIGB, CFAP161, TTYH1, PLA1A, FAM181B, RP11-228M15.1,
HS3ST1, NANOS1, AMD1P4, NECTIN4, C12orf43, IGFLR1, ABCB5, SLC30A8, KLK11, TMEM31, TMC6, RSKR, FBXW4, LA16C-431H6.6, TMEM145, ZNF835, ZNF684, AC012454.4, CABYR, KB-1980E6.2, NOXA1, CTD-2086L14.1, PTGR2, PCBD2, CXCL16,
RP11-542C16.2, LRRC2, ZNF821, RASA4CP, RP11-12J10.3, NEUROD2, TNFRSF9, SFT2D3, AFMID, IHO1, PEX26, LRRIQ1, RP11-386I23.1, TLK2P1, TAF1L, RP11-44M6.3, CTD-3092A11.3, AKAP17BP, SHROOM1, PHLPP2, PRKCG, TMEM116, PLIN5, CCN5, ADAM1B
